Gene list: PMC9036065-Table8.XLSX-SP42 Vs SP LP21 Up-Targets
Species: Homo sapiens
Database: Enrichr library Rummagene signatures
Study: PMC9036065
Set type: gene sets mined from supplementary tables of open-access papers
Resource: https://rummagene.com/

Labelled up (77):
- ABO (ABO, alpha 1-3-N-acetylgalactosaminyltransferase and alpha 1-3-galactosyltransferase)
- AGPAT2 (1-acylglycerol-3-phosphate O-acyltransferase 2)
- ARMCX1 (armadillo repeat containing X-linked 1)
- ARMCX2 (armadillo repeat containing X-linked 2)
- ARMCX3 (armadillo repeat containing X-linked 3)
- ARPC1A (actin related protein 2/3 complex subunit 1A)
- ARPC1B (actin related protein 2/3 complex subunit 1B)
- ATP5MF (ATP synthase membrane subunit f)
- B3GAT3 (beta-1,3-glucuronyltransferase 3)
- BSCL2 (BSCL2 lipid droplet biogenesis associated, seipin)
- CALHM1 (calcium homeostasis modulator 1)
- CALHM2 (calcium homeostasis modulator family member 2)
- CALHM3 (calcium homeostasis modulator 3)
- COG6 (component of oligomeric golgi complex 6)
- COMMD9 (COMM domain containing 9)
- CPSF4 (cleavage and polyadenylation specific factor 4)
- CTSZ (cathepsin Z)
- DDX27 (DEAD-box helicase 27)
- DIRAS1 (DIRAS family GTPase 1)
- EGFL7 (EGF like domain multiple 7)
- EML3 (EMAP like 3)
- ENPP2 (ectonucleotide pyrophosphatase/phosphodiesterase 2)
- GADD45B (growth arrest and DNA damage inducible beta)
- GANAB (glucosidase II alpha subunit)
- GRM7 (glutamate metabotropic receptor 7)
- HNRNPUL2 (heterogeneous nuclear ribonucleoprotein U like 2)
- IMPA1 (inositol monophosphatase 1)
- INA (internexin neuronal intermediate filament protein alpha)
- INTS5 (integrator complex subunit 5)
- KCNB1 (potassium voltage-gated channel subfamily B member 1)
- LBHD1 (LBH domain containing 1)
- LDLRAD3 (low density lipoprotein receptor class A domain containing 3)
- LEKR1 (leucine, glutamate and lysine rich 1)
- LMNB2 (lamin B2)
- MTA2 (metastasis associated 1 family member 2)
- NELFCD (negative elongation factor complex member C/D)
- NEURL1 (neuralized E3 ubiquitin protein ligase 1)
- NXF1 (nuclear RNA export factor 1)
- OTOS (otospiralin)
- PCGF6 (polycomb group ring finger 6)
- PDAP1 (PDGFA associated protein 1)
- PDCD11 (programmed cell death 11)
- POLR2G (RNA polymerase II subunit G)
- PRELID3B (PRELI domain containing 3B)
- PRR5L (proline rich 5 like)
- PTCD1 (pentatricopeptide repeat domain 1)
- ROM1 (retinal outer segment membrane protein 1)
- SGTA (small glutamine rich tetratricopeptide repeat co-chaperone alpha)
- SLC10A5 (solute carrier family 10 member 5)
- SLC39A3 (solute carrier family 39 member 3)
- STAU1 (staufen double-stranded RNA binding protein 1)
- STX5 (syntaxin 5)
- TAF5 (TATA-box binding protein associated factor 5)
- TAF6L (TATA-box binding protein associated factor 6 like)
- THOP1 (thimet oligopeptidase 1)
- TIPARP (TCDD inducible poly(ADP-ribose) polymerase)
- TMEM179B (transmembrane protein 179B)
- TMEM223 (transmembrane protein 223)
- TMPRSS9 (transmembrane serine protease 9)
- TTC9C (tetratricopeptide repeat domain 9C)
- TUBB1 (tubulin beta 1 class VI)
- TUT1 (terminal uridylyl transferase 1, U6 snRNA-specific)
- UBXN1 (UBX domain protein 1)
- UGT1A1 (UDP glucuronosyltransferase family 1 member A1)
- UGT1A10 (UDP glucuronosyltransferase family 1 member A10)
- UGT1A3 (UDP glucuronosyltransferase family 1 member A3)
- UGT1A4 (UDP glucuronosyltransferase family 1 member A4)
- UGT1A5 (UDP glucuronosyltransferase family 1 member A5)
- UGT1A6 (UDP glucuronosyltransferase family 1 member A6)
- UGT1A7 (UDP glucuronosyltransferase family 1 member A7)
- UGT1A8 (UDP glucuronosyltransferase family 1 member A8)
- UGT1A9 (UDP glucuronosyltransferase family 1 member A9)
- ZBTB3 (zinc finger and BTB domain containing 3)
- ZFAND1 (zinc finger AN1-type containing 1)
- ZKSCAN5 (zinc finger with KRAB and SCAN domains 5)
- ZNF394 (zinc finger protein 394)
- ZNFX1 (zinc finger NFX1-type containing 1)
